Relations of Homo sapiens DERPC in curated interaction databases, through Pathway Commons

DERPC interacts with CHTF18 (HPRD) [PMID 12930902]; DSCC1 (HPRD) [PMID 12930902]; EIF4EBP1 (IntAct) [PMID 16189514]; ESR1 (IntAct) [PMID 31527615]; HNRNPH1 (BioGRID) [PMID 26760575]; MOV10 (BioGRID) [PMID 22658674]; NXF1 (BioGRID) [PMID 22658674]; RFC2 (HPRD) [PMID 12930902]; RFC3 (HPRD) [PMID 12766176, 12930902]; RFC4 (HPRD) [PMID 12930902]; RFC5 (HPRD) [PMID 12930902]; RIGI (BioGRID) [PMID 32513696]; TRIM25 (BioGRID) [PMID 29117863]; UBA1 (IntAct) [PMID 26496610]; WBP4 (IntAct) [PMID 16055720].